Gene set: PMC10267923-jtd-15-05-2528.pdf-1-PIK3CA PIK3CA
Species: Homo sapiens
Database: Enrichr library Rummagene kinases
Study: PMC10267923
Set type: gene sets mined from supplementary tables of open-access papers
Resource: https://rummagene.com/

Genes (11):
- MAP3K1 (mitogen-activated protein kinase kinase kinase 1)
- TP53 (tumor protein p53)
- PDCD1 (programmed cell death 1)
- GATA3 (GATA binding protein 3)
- SF3B1 (splicing factor 3b subunit 1)
- AKT1 (AKT serine/threonine kinase 1)
- CD274 (CD274 molecule)
- CD8A (CD8 subunit alpha)
- PTEN (phosphatase and tensin homolog)
- KMT2C (lysine methyltransferase 2C)
- FAT3 (FAT atypical cadherin 3)
